Organism: Homo sapiens
Source: Enrichr library Jensen TISSUES
Set type: genes or proteins expressed in a tissue or cell type
Resource: http://tissues.jensenlab.org/

Genes (18):
- BDP1 (BDP1 general transcription factor IIIB subunit)
- CDT1 (chromatin licensing and DNA replication factor 1)
- COPZ1 (coat protein complex I subunit zeta 1)
- DEGS1 (delta 4-desaturase, sphingolipid 1)
- EDF1 (endothelial differentiation related factor 1)
- EEF1B2 (eukaryotic translation elongation factor 1 beta 2)
- FOXJ2 (forkhead box J2)
- GTF3C1 (general transcription factor IIIC subunit 1)
- HIBADH (3-hydroxyisobutyrate dehydrogenase)
- HOXA7 (homeobox A7)
- HSA-MIR-10B-3P
- LCE1A (late cornified envelope 1A)
- MASP1 (MBL associated serine protease 1)
- MASP2 (MBL associated serine protease 2)
- MECR (mitochondrial trans-2-enoyl-CoA reductase)
- NSA2 (NSA2 ribosome biogenesis factor)
- SIDT1 (SID1 transmembrane family member 1)
- SPSB3 (splA/ryanodine receptor domain and SOCS box containing 3)

Set: Silk_gland
